Disease: Arteriovenous graft
Species: Homo sapiens
Database: DisGeNET, all sources
UMLS: C0729665
Class: Acquired Abnormality

Score below 0.1, mostly text-mined (10):
AHSG, BCS1L, BMP7, NDUFS4, PLAT, PLG, PTEN, S100A4, SPP1, WDHD1
